Organism: Caenorhabditis elegans
Source: WormEnrichr library GO Biological Process 2018
Set type: genes annotated to a Gene Ontology biological process

Genes (9):
nhx-2, kcc-3, kcc-1, T04B8.5, pept-1, F10E7.9, kcc-2, nkcc-1, B0303.11

Set: monovalent inorganic cation homeostasis (GO:0055067)
